Transcription factor: TLX1 (T cell leukemia homeobox 1)
Species: Homo sapiens
Database: ChEA3 tissue library, heart
Content: genes co-expressed with the factor in samples of this tissue

Co-expressed genes (300):
ADAM6, OR4N4, RP11-413E6.11, RP11-294C11.1, PRR13P2, CCND2P1, RPS10P5, RP1-172N19.1, AC005255.5, MT1CP, RP11-466P24.5, RPL37AP8, MCFD2P1, OR5AH1P, RP11-447H19.1, AC136612.1, OR3A3, TP53TG3B, GS1-124K5.8, RP5-1061H20.3, RPL23AP21, RP11-192N10.2, C16orf82, TPPP2, RPS10P2,
MT1HL1, RP11-144C15.1, RP11-113K21.3, ATP8A2P1, RP11-313M3.1, RP11-529H20.3, TRDJ2, RP11-704M14.2, CICP23, NUTF2P3, CDC50CP, CTC-527H23.1, RBMY2BP, CTC-250P20.2, RSPH10B2, MBL3P, RP11-214K3.25, RP11-1281K21.1, PYY2, BEND3P2, PNOC, ETDB, RP11-265D19.6, C5orf67, FERD3L,
RP11-549A6.1, OR6F1, AC007238.1, C11orf97, ANKRD30A, ENPP7P7, LDHAL6B, RPL23AP86, PRR13P1, RNF126P1, VENTXP6, CIBAR1P1, RP11-425L10.1, FAM25EP, RP11-119H12.1, RP11-264F23.1, CICP4, KCNK4, CSNK1A1P3, DHH, CTB-161M19.2, CTD-2568A17.1, BTNL10P, IGHJ4, AKR1C4,
CTC-312O10.2, CASP1P2, HMGN2P47, GPAA1P1, RP1-37E16.12, RP11-618P13.1, RP11-132M7.2, GS1-21A4.2, AC018755.18, OR10Y1P, FDPSP7, RPL7P15, RP11-275F13.3, GJB5, SNAPC5P1, STPG2, TRPV5, MARK2P9, CTD-2134P3.2, HMGN2P4, CR392000.1, ARSLP1, DNASE1L2, AMY1B, MED28P8,
ST13P5, RP1-172H20.4, ST13P20, SPNS3, RP11-58C22.1, ST13P10, TFAP2E, ISL2, OR6M2P, AL450992.6, TEKT4, NBPF4, AC236040.1, AC068831.11, HMGN2P38, PVALEF, RP3-407E4.4, RP11-322E11.6, CTD-2575K13.6, KRT89P, LINC00431, RPL23AP25, RP11-51F16.9, WHR1B, PADI6,
TSSK2, FAM238B, SLC25A24P2, NUTF2P2, RP11-83J16.3, RP11-402P6.13, ENPP7P3, AMY1A, HMGN2P36, AC006115.6, RP11-342A23.1, STARD6, RP11-340E6.1, RP11-403F21.4, HMGB3P20, GUSBP6, RP5-875O13.7, FRG2KP, GHRHR, H2AZP1, MT1XP1, ASCL5, RP11-368M16.7, PMCHL1, RPS10P28,
RP11-385J1.3, RP3-370M22.8, CLEC12B, CTD-2012J19.1, RBMY2AP, IGKJ4, RSPH10B, MRPL35P2, GOLGA8O, RP13-228J13.10, ANTXRLP1, RP11-100G15.10, BMP8A, RP11-745A24.2, RP11-119J18.1, UBE2Q2P11, CCL3L3, CHRM1, RP11-77K12.7, AC025263.3, CXorf49, CXorf49B, FAM228A, RPL13P6, PTMAP4,
GARIN4, TSSK1B, FAM90A26, AKAP17BP, RP11-159H22.1, SMIM35, ACTG1P10, FTH1P8, RP11-686G8.1, RP11-727F15.14, UGT1A4, UMOD, LRRD1, RP11-741G21.1, CKS1BP3, CTD-2574D22.6, HMGN2P35, CATSPERZ, ST13P4, ACTG1P3, OR52V1P, AC007272.3, RP11-335G20.7, OR4B2P, XX-CR54.1,
OR6E1P, RP11-98L12.2, RP13-210D15.9, RAB40AL, LGALS9B, AMD1P1, KRT18P34, ACR, RP11-241F15.7, RBM8B, AP000343.1, ZNF101P2, MRPL42P4, RP11-218C23.1, CLCP1, CLEC20A, NKX2-1, TSNAX-DISC1, CFAP99, PPP1R2P10, ABC14-864958H18.2, SEPTIN7P6, FAM25G, CYP2G1P, RP4-710L4.2,
NCOR1P1, GS1-600G8.4, AC011295.1, RFPL1, KRT6B, AGAP14P, OR7E14P, HMGN2P27, LILRA4, GOLGA8H, CTD-2207L17.1, ST13P6, ITPRID1, RP11-645C24.4, HSPD1P6, ST13P15, RP11-402G3.5, AC092798.2, RP11-260N14.1, CPO, FAM86FP, ACSM5P1, RP11-632K20.2, RP3-401D24.1, OR5BA1P,
HNRNPCP3, KRT8P3, OR2A42, RP11-690I21.3, COLEC10, RPL23AP74, OR2A4, PSMB3P2, RP11-6L6.2, BAGE2, ANTXRL, SLC25A1P5, RP11-515E23.1, RP11-231I13.2, ALPP, RP11-250H24.2, HLA-DQB2, ZPR1P1, PFN1P10, OR4N2, RP3-369A17.2, NLRP11, SFTA2, NR2E3, RP11-369J21.13,
RP1, TMEM61, EEF1DP2, BMS1P12, TMED11P, RP11-368J21.3, SFTA3, GOLGA2P8, LRRC37A11P, RP11-131M6.1, SLC16A6P1, PRYP3, KRTAP5-2, LMO7DN, ENPP7P1, RP11-211N8.3, PARP4P3, RP11-81A22.5, IGKJ2, AGAP13P, CTB-60B18.10, SIGLEC22P, RPL23AP64, RBMY2CP, RBMY2DP
